Therapeutic Target Database, discontinued target

Drugs by highest clinical status
Discontinued in Phase 1: LOR-2501

Function: Catalyzes the biosynthesis of deoxyribonucleotides from the corresponding ribonucleotides. Provides the precursors necessary for DNA synthesis.
EC number: EC 1.17.4.1
Class: mRNA target
Synonyms: Ribonucleotide reductase large subunit (mRNA); Ribonucleoside-diphosphate reductase subunit M1 (mRNA); Ribonucleoside-diphosphate reductase large subunit (mRNA); RR1 (mRNA)
Gene: RRM1
Target: RRM1 messenger RNA (RRM1 mRNA)
